Factor: cic (capicua)
Organism: Drosophila melanogaster
Source: ChIP-Atlas target genes
Method: ChIP-seq peaks within 1 kb of the transcription start site, averaged over public experiments; at most 1,000 genes are listed

Genes ranked by mean peak score (1000):
CG43711, ORY, Ste12DOR, CG11608, pnt, CG17698, RasGAP1, Hsp26, Ubi-p63E, Lrt, Hsp68, CG6000, CG11668, SteXh:CG42398, CG31522, CG4461, plum, CG12986, Nf1, nemy, Tlk, Rala, CG5608, PolE1, RpL30,
Hsp70Ba, Hsp23, CG12054, ATPsynC, wntD, Dlg5, CG4970, Hsp70Ab, Hsp70Aa, His2B:CG33868, cindr, Hsp70Bb, CG31176, His2A:CG33865, His2A:CG33862, His2A:CG33850, His2A:CG33847, His2A:CG33844, His2A:CG33841, His2A:CG33838, His2A:CG33835, His2A:CG33832, sgg, Galphai, CG32354,
His2B:CG33904, His2B:CG33898, His2B:CG33896, His2B:CG33894, His2B:CG33892, His2B:CG33890, MCU, Socs36E, CG3961, scrib, His2A:CG33808, PhKgamma, CG17681, CycE, ro, T48, Muc30E, Hsp27, His2B:CG33910, His2B:CG33902, His2B:CG33908, His2B:CG33906, His2B:CG33900, His2B:CG33888, His2B:CG33886,
His2B:CG33884, His2B:CG33880, His2B:CG33878, His2B:CG33870, Jheh2, l(3)80Fg, aos, CG6073, jumu, CG44774, Ste:CG33247, Ste:CG33237, His4:CG33909, His4:CG33905, His4:CG33903, His4:CG33901, His4:CG33889, His4:CG33887, His4:CG33885, His4:CG33883, His4:CG31611, His3:CG33866, His3:CG33863, His3:CG33860, His3:CG33857,
His3:CG33854, His3:CG33851, His3:CG33848, His3:CG33845, His3:CG33842, His3:CG33839, His3:CG33836, His3:CG33833, His3:CG33815, His3:CG33812, His3:CG33809, His3:CG33806, His3:CG33803, His3:CG31613, tal-AA, tal-3A, tal-2A, tal-1A, Rh5, ed, Mpcp2, CG43246, kek4, spi, MFS3,
tun, CG8249, ds, CG14966, Lpin, CG1142, MFS9, Gnf1, Mmp1, His2B:CG33882, His2B:CG33876, His2B:CG33874, His2B:CG33872, N, Ste:CG33243, Ste:CG33239, bdg, tll, cib, CG32473, REPTOR, sr, CG9171, sty, CG5674,
mRpL13, CG10602, Abl, Gyf, CG3638, Tsp42Ee, Tsp42Ed, RpS10a, His3:CG33830, His3:CG33827, His3:CG33824, His3:CG33821, His3:CG33818, Men-b, CG6051, Ste:CG33238, Dscam1, Hsp70Bbb, His1:CG33813, His1:CG31617, Adk3, pnr, CG34130, Pdk1, CG5644,
Ets21C, BBS8, RpL22, emc, DnaJ-1, Rubicon, CG7896, CG31798, CG17544, Tfb5, Rtnl1, CG31917, InR, inc, CG6023, CG14795, sgll, Myo31DF, CG6094, CG2993, CG30089, Cad99C, p38b, CG9008, BTBD9,
Atg8a, Gyg, kmr, rols, Ste:CG33236, Sxl, CrebB, Caf1-180, Hacd2, Unc-115a, Cbl, alt, CG7655, tld, hkb, EcR, Svil, CG16813, snRNP-U1-C, gukh, CG32812, CG9896, CG33912, GstS1, TER94,
dsx, CG2924, CG8306, pre-mod(mdg4)-O, pre-mod(mdg4)-N, pre-mod(mdg4)-AA, Ziz, Obp28a, Sar1, Cad74A, bab2, COX7AL2, Meltrin, Secp43, ND-B8, Trl, RpL23, CG13531, CG5273, CG45263, ec, zen2, Mitf, PlexB, mnb,
CG6788, EMC7, CG8399, CG15279, His1:CG33864, His1:CG33849, His1:CG33846, His1:CG33843, His1:CG33840, His1:CG33837, Hex-A, CG33298, smg, Ste:CG33246, CG5087, CG34345, stg, pico, Nup205, Lac, Hsp70Bc, Sirup, CG7227, Top2, CG10026,
UQCR-Q, salm, Maf1, Vha55, Snx3, CG40045, dmpd, Fas2, CG17600, SP1173, uif, Rab26, Pc, CG5555, myd, Samuel, pio, stan, skd, Doc3, Shrm, alphaTub84B, Tailor, lace, milt,
Dhc98D, CG1894, trx, CG4174, CG13380, pita, CG43658, pk, loco, CG12828, sano, CG42395, shot, CG11964, ASPP, mld, dachs, CheA29a, Gnpnat, MED21, Eip75B, CG33170, CG33169, CG46304, Dis3,
Rrp5, Atx-1, ome, dl, Delta, CG8861, frtz, cwo, eg, C15, CG13894, Tsp42Ef, Pdss2, Nedd4, Rdh1, tfc, Lnk, atl, Wsck, Klp98A, CG6040, Arl4, ast, S, phyl, MFS14,
bbg, Orp8, His1:CG33804, AdamTS-B, CG34347, CG14505, Atox1, P5cr-2, CG5823, Sema1b, HPS4, ND-AGGG, dpy, His2B:CG17949, scb, Toll-7, Snx27, Usp47, Crk, CG45544, CG7702, CG9902, shn, CG42340, CG3918,
ACC, CG31743, CG18528, wdp, sick, CG13300, PAN3, CG32486, Pits, CG6621, Tsp96F, SppL, CG17672, His2A:CG33829, His2A:CG33826, His2A:CG33823, His2A:CG33820, His2A:CG33817, His2A:CG33814, His2A:CG31618, eEF1alpha1, Wdr62, CG14830, CG42788, CG42249,
Chd64, grn, CG42354, ara, Duox, unk, trn, obst-B, CG6479, red, RpL7, Ripalpha, melt, glec, Ufd1, NaPi-III, CG31279, Reck, CG42663, CG14657, Sugb, Fas1, Ccdc114, png, eIF4G2,
CG33111, CG14223, prage, Adar, Sesn, RpS15, Fbxl7, CG4927, CG46429, Bx, Jon99Cii, Jon99Ci, Taf1, CG12708, Cht2, CG8001, Mfe2, Rip11, Nup35, CG15822, CG10365, CG10232, IP3K1, tna, Tpst,
Fas3, CG46311, GlcAT-S, tsl, CG12679, otk2, nahoda, Rca1, jing, Ste:CG33245, Ste:CG33244, Pif1B, Pif1A, CG3009, shg, kek1, cpa, caps, aop, a, Ste:CG33242, Ste:CG33241, RpL23A, CG12075, raskol,
CheB93b, CG8173, CG32982, CG32196, Prx2, twit, GstE12, CG34398, Pbp49, Pabp2, Df31, CG42516, CG3788, Ste:CG33240, LpR2, FER, Crtc, E(spl)m7-HLH, CG12581, Msp300, CG18507, orb2, Ugt303B3, GNBP3, CG43783,
CG34224, sowah, RpS11, CG10936, sas, eyg, Mapmodulin, hoip, Pka-C1, Fis1, pyd, ppk29, eEF5, fax, Serinc, CG43980, imd, Dp1, kay, CG31021, CG2246, CG11686, Ace, rho, Men,
CG3548, ATPsynF, kuz, CG11050, B4, Frl, CG6424, CG46315, CG13484, ems, e(y)3, Rcd-1, GalT1, Ten-m, Kank, CG8468, CG43759, dup, VhaAC45, SRPK, Gnptab, puc, Sema5c, mRpS26, fd96Cb,
RpS3A, Rsod, CG13698, ab, Snp, RpL15, Fib, CG3085, CG13501, cic, NetB, Mob2, mfr, jbug, Tsp66E, mgl, blot, l(2)gl, RhoU, Naxe, CG1354, CG10237, Pde11, pes, Act5C,
kibra, Pgk, Bacc, fj, Larp4B, mfrn, Gp93, Eaf, CG3626, tup, CG11275, edl, CG31038, CG15160, Egfr, CG13893, nw, kirre, CG18081, esn, RNASEK, alph, CG31041, Elp6, Dic1,
cno, Skel, aqz, Fhos, CG1607, comm, RpS4, snRNP-U1-70K, pic, mol, CG7966, CG10600, btsz, CG7692, CG2224, CDase, jar, Nuak, Rbfox1, reb, hry, Task6, His4:CG33899, His4:CG33897, His4:CG33895,
His4:CG33893, His4:CG33891, dlp, RecQ5, Cad96Ca, CG13654, CG32137, RpL38, Coop, Cad86C, smash, RapGAP1, cnc, chn, Tie, Hml, r, Nemp, mRpL47, Kdm3, CG8176, Tollo, His1:CG33801, fz, RhoGAP71E,
CG7656, otk, fng, verm, galectin, chinmo, LanB2, Dyrk2, bowl, CG34253, Ae2, scny, pdm3, Abcd3, Ndfip, Krn, CG7484, fs(1)h, Cyp4e2, CG4766, Sox14, eIF2Bepsilon, Ocrl, LanA, CG6966,
GEFmeso, blo, CG4293, CG42697, Appl, bug, Diap2, unc-5, hbn, LRP1, Jupiter, Doc1, CG33229, CG14757, CG14710, PpD3, CG34409, CG12948, fne, CG9328, wap, mthl1, Usp2, Ugt316A1, Spn27A,
Sfxn2, Sdr, SNRPG, Lrch, HDAC6, Dok, CLIP-190, CG9114, CG34310, CG12206, Atg5, CG3036, hid, CG32816, apolpp, Zyx, Gfat1, CG6465, CG13912, CG42673, CG17786, esg, vas, solo, sktl,
TfIIS, Sap-r, Pi3K68D, Oatp74D, Atpalpha, CG2059, CG1677, Kdm2, fus, Glut4EF, osy, lmgB, lmgA, CG7675, CG17834, Kal1, E(spl)mbeta-HLH, yki, scramb1, goe, drongo, brat, Oseg5, Gpat4, CG12617,
ac, Fsn, Dp, Ccz1, BNIP3, scyl, p, Oda, CG8036, CCT5, Orc1, CG15480, nrv2, grh, ND-20, CG40228, mRpL1, EDTP, CG9626, Bcat, fwd, Adss, lbk, fz2, CG18063,
CG10731, CG15715, CG11905, neo, mthl9, CG15414, CG15098, CG15083, RpL41, NaCP60E, MESR6, raw, mas, SCaMC, RpL37A, CG13096, awd, Orc4, Mdr49, CG12849, eIF3g1, CG13506, nrv1, CG6785, CG6770,
side-V, sdt, sdk, mam, gsb, fz4, Rpp20, Ptp10D, Prx6b, COX6B, CG44325, CG33932, CG18809, CG11825, tutl, lbl, Diap1, FASN1, CG45154, wgn, nclb, mbc, grnd, Nup98-96, CG30016,
CG30015, CG13921, CG10283, fw, ush, kst, Idh, Drsl6, Drsl1, tko, csw, ck, Vps33B, Vdup1, MFS10, Fur1, E(spl)m2-BFM, CG9175, CG6006, CG32638, CG30289, CG15717, mib1, HmgZ, insc,
CG7720, CG32259, Tret1-1, CG8547, sfl, GstD1, wit, brk, drn, CG11788, CG10444, modSP, capu, ap, Hayan, Gli, Diedel, D19B, CG43293, CG2765, CG2310, CG12268, CG10321, sca, Dtg,
nab, in, Toll-9, Syx1A, Reph, CG10694, Hr39, Fkbp59, CG31626, bs, Wdr92, Prestin, His4:CG33875, His4:CG33873, His4:CG33871, His4:CG33869, Hipk, wcy, larp, klar, dysf, bark, Sgt, RpS21, Ncc69,
Ire1, CG4949, CG43693, CG31710, CG3104, Mrm2, CG11170, BicD, tefu, pkaap, crp, Hsc70-4, 18w, Brd, dve, ph-d, Xrp1, Ilp8, drl, nej, dod, dco, aru, Tom, Set2,
Psc, NHP2, CG1998, CG13430, BORCS7, Atet, CG43389, sky, net, mys, CG43739, pst, Sec63, RpL17, Exn, CG2225, lbe, RpS17, MTF-1, Lst, Eip74EF, sisA, CG11145, wnd, trbd,
retm, mura, frj, fl(2)d, dmt, TAF1B, RnpS1, Pgant9, Osi24, MESR3, LeuRS-m, Invadolysin, HisRS, Dhc64C, Cdc27, CG6470, pippin, CG31869, CG15365, CG13339, His2A:CG33859, His2A:CG33856, His2A:CG33853, ttk, Tm1,
PCB, CG6891, CG43163, inv, caup, CG2003, mts, mRpL53, Rack1, CG33155, AGO1, pre-mod(mdg4)-V, pre-mod(mdg4)-U, nvy, magu, Tl, Sema2b, Nrg, Msr-110, Ets98B, Esyt2, Ehbp1, Dll, CG8635
